Set: DNA repair complex assembly (GO:0090735)
Species: Saccharomyces cerevisiae
Database: YeastEnrichr library GO Biological Process 2018
Set type: genes annotated to a Gene Ontology biological process

Genes (10):
- CSM2 (Csm2p)
- DMC1 (recombinase DMC1)
- PSY3 (Psy3p)
- RAD51 (recombinase RAD51)
- RAD52 (recombinase RAD52)
- RAD55 (putative DNA-dependent ATPase RAD55)
- RAD57 (putative DNA-dependent ATPase RAD57)
- SAE3 (Sae3p)
- SHU1 (Shu1p)
- SHU2 (Shu2p)
